# P-type manganese transporter activity

Organism: Homo sapiens
Source: Gene Ontology annotations
Aspect: molecular function
Evidence codes: EXP inferred from experiment; IDA direct assay; IEA electronic annotation

Enables the transfer of a solute or solutes from one side of a membrane to the other according to the reaction: ATP + H2O + Mn2+(in) = ADP + H+ + Mn2+(out) + phosphate.

Genes annotated directly (2):
- ATP2C1 (ATPase secretory pathway Ca2+ transporting 1): enables, IDA PMID:21187401; IEA
- ATP2C2 (ATPase secretory pathway Ca2+ transporting 2): enables, IDA PMID:15831496; EXP PMID:30923126; IEA

Identifier: GO:0140613
Parent terms: is a manganese ion transmembrane transporter activity; is a P-type ion transporter activity; is a ATPase-coupled monoatomic cation transmembrane transporter activity
